Disease: periventricular nodular heterotopia
Species: Xenopus tropicalis
Database: Alliance of Genome Resources disease annotations
Description: A congenital nervous system abnormality characterized by non proper migration of neurons during the early development of the fetal brain.
Identifier: DOID:0050454
Synonyms: bilateral periventricular nodular heterotopia; BPNH; familial nodular heterotopia; familial nodular heterotopias; NHBP; Periventricular Heterotopia
Parent terms: is a congenital nervous system abnormality; is a Malformations of Cortical Development, Group II
Child terms with annotated genes: periventricular nodular heterotopia 8 (1); periventricular nodular heterotopia 9 (1); periventricular nodular heterotopia 6 (1); periventricular nodular heterotopia 7 (1)
Evidence codes: IEA electronic annotation

Associated genes (2):
- arfgef2 (ARF guanine nucleotide exchange factor 2): implicated via orthology, IEA based on ARFGEF2 (Hsa)
- flna (filamin A): implicated via orthology, IEA based on FLNA (Hsa), Flna (Mmu), Flna (Rno)

Further genes annotated to more specific terms (4):
arf1, nedd4l, map1b, ermard
